Organism: Homo sapiens
Source: DSigDB
Evidence: PubChem bioassay activity

Targets (2):
- VDR (vitamin D receptor): Potency 2.2387 uM
- POLK (DNA polymerase kappa): Potency 26.6795 uM

Compound: manumycin
